Organism: Caenorhabditis elegans
Source: Gene Ontology annotations
Aspect: cellular component
Evidence codes: IEA electronic annotation; IPI physical interaction

Genes annotated directly (2):
- ubc-13 (Ubiquitin-conjugating enzyme E2 13): part of, IPI PMID:15530417; IEA
- uev-1 (Ubiquitin-conjugating enzyme E2 ): part of, IPI PMID:15530417

GO term: UBC13-MMS2 complex
A heterodimeric ubiquitin conjugating enzyme complex that catalyzes assembly of K63-linked polyubiquitin chains. In Saccharomyces cerevisiae, the complex comprises Ubc13p and Mms2p; in human it comprises UBE2N and UBE2V1/UBE2V2; and in plants UBC35/UBC36 and UEV1A/UEV1B/UEV1C/UEV1D-4.
Identifier: GO:0031372
Synonyms: BEN-UEV1A complex
Parent terms: is a ubiquitin conjugating enzyme complex
